# B-lymphoblastic leukemia/lymphoma with BCR-ABL1

Organism: Homo sapiens
Source: Rat Genome Database disease ontology annotations
Evidence codes: IAGP association of genotype and phenotype

A B-lymphoblastic leukemia/lymphoma that derives from B-lymphoblasts and carries a translocation between the BCR gene on chromosome 22 and the ABL1 gene on chromosome 9. It results in the production of the p190 kd or p210 kd fusion protein.

Genes annotated directly (1):
- MSH6 (mutS homolog 6): IAGP from ClinVar PMID:22658618

Identifier: DOID:0080643
Synonyms: B-ALL with BCR-ABL1; B LYMPHOBLASTIC LEUKEMIA/LYMPHOMA WITH T(9;22)(Q34.1;Q11.2); B-lymphoblastic leukemia/lymphoma with t(9;22)(q34.1;q11.2); BCR-ABL1
Parent terms: is a B-lymphoblastic leukemia/lymphoma
